# V4R.pppp

Organism: Caenorhabditis elegans
Source: WormBase anatomy annotations

post-embryonic cell of pedigree V4R.pppp

Genes expressed here (1):
- lin-42 (PAS domain-containing protein;Period protein homolog lin-42): WBPaper00003729

Identifier: WBbt:0007445
Parent terms: is a post-embryonic cell
